Organism: Homo sapiens
Source: Harmonizome dataset HMDB Metabolites of Enzymes
Set type: metabolite
Association: protein-metabolite associations by manual literature curation
Measurement: association by literature curation

Genes (34):
- LIPF (lipase F, gastric type)
- CEL (carboxyl ester lipase)
- MGLL (monoglyceride lipase)
- APOA5 (apolipoprotein A5)
- P4HB (prolyl 4-hydroxylase subunit beta)
- CPT2 (carnitine palmitoyltransferase 2)
- DGAT1 (diacylglycerol O-acyltransferase 1)
- DGAT2 (diacylglycerol O-acyltransferase 2)
- PNLIP (pancreatic lipase)
- MOGAT1 (monoacylglycerol O-acyltransferase 1)
- LIPA (lipase A, lysosomal acid type)
- PNPLA4 (patatin like domain 4, phospholipase and triacylglycerol lipase)
- LPL (lipoprotein lipase)
- CPT1A (carnitine palmitoyltransferase 1A)
- PNPLA3 (patatin like domain 3, 1-acylglycerol-3-phosphate O-acyltransferase)
- LIPC (lipase C, hepatic type)
- CES1 (carboxylesterase 1)
- PNLIPRP1 (pancreatic lipase related protein 1)
- SLC27A1 (solute carrier family 27 member 1)
- CETP (cholesteryl ester transfer protein)
- APOA1 (apolipoprotein A1)
- PNLIPRP2 (pancreatic lipase related protein 2 (gene/pseudogene))
- CPT1B (carnitine palmitoyltransferase 1B)
- APOC3 (apolipoprotein C3)
- MOGAT2 (monoacylglycerol O-acyltransferase 2)
- MTTP (microsomal triglyceride transfer protein)
- MOGAT3 (monoacylglycerol O-acyltransferase 3)
- LIPG (lipase G, endothelial type)
- APOA4 (apolipoprotein A4)
- APOB (apolipoprotein B)
- PLB1 (phospholipase B1)
- APOE (apolipoprotein E)
- LIPE (lipase E, hormone sensitive type)
- CD36 (CD36 molecule (CD36 blood group))

Set: TG(18:3(6Z,9Z,12Z)/20:0/18:3(9Z,12Z,15Z))
Link: http://www.hmdb.ca/metabolites/HMDB52908
